Organism: Homo sapiens
Source: Harmonizome dataset GeneRIF Biological Term Annotations
Set type: biological term
Association: gene-biological term associations from literature-supported statements describing functions of genes
Measurement: association by literature curation

Genes (2286):
A2M, AANAT, ABCA1, ABCA4, ABCA7, ABCB1, ABCB11, ABCB4, ABCC1, ABCC11, ABCC2, ABCC3, ABCC4, ABCC5, ABCC6, ABCC8, ABCC9, ABCG1, ABCG2, ABCG5, ABCG8, ABL1, ABO, ACACA, ACACB,
ACAN, ACE, ACE2, ACHE, ACKR1, ACLY, ACO1, ACP7, ACSL4, ACSM3, ACTC1, ACTN3, ACTN4, ACVR2A, ACVRL1, ADA, ADAM10, ADAM12, ADAM19, ADAM33, ADAM9, ADAMTS13, ADAMTS5, ADAMTS9, ADCY3,
ADCY5, ADCY7, ADCY8, ADD1, ADD2, ADGRL3, ADH1B, ADH1C, ADH4, ADH5, ADH7, ADIPOQ, ADIPOR1, ADIPOR2, ADM, ADORA1, ADORA2A, ADRA1A, ADRA1D, ADRA2A, ADRA2B, ADRA2C, ADRB1, ADRB2, ADRB3,
ADSS2, AFP, AGER, AGO2, AGRP, AGT, AGTR1, AGTR2, AHCY, AHI1, AHR, AHRR, AHSG, AICDA, AIF1, AIRE, AKAP12, AKAP9, AKR1B1, AKR1C1, AKR1C2, AKR1C3, AKT1, AKT2, AKTIP,
ALAD, ALCAM, ALDH1A1, ALDH1A2, ALDH2, ALMS1, ALOX12, ALOX15, ALOX5, ALOX5AP, ALPK1, ALPL, AMBN, AMBP, AMELX, AMH, AMHR2, ANGPT2, ANGPTL3, ANGPTL4, ANGPTL6, ANK3, ANKH, ANKK1, ANKS1B,
ANO3, ANO9, ANTXR2, ANXA11, ANXA2, ANXA4, ANXA5, ANXA6, AOAH, AOC1, APBB1, APC, APEX1, APH1A, APLN, APLNR, APOA1, APOA4, APOA5, APOB, APOBEC3D, APOBEC3G, APOC1, APOC2, APOC3,
APOC4, APOE, APOH, APOL1, APOL3, APOL6, APOM, APP, AQP2, AQP4, AQP5, AQP9, AR, ARCN1, ARG1, ARHGAP44, ARHGEF11, ARID1A, ARID1B, ARID5B, ARL11, ARL6IP5, ARMS2, ARNT, ARNT2,
ARRB2, ARRDC3, ARVCF, ARX, AS3MT, ASCL1, ASIP, ASMT, ASPM, ASPN, ATF2, ATF3, ATF5, ATF6, ATG16L1, ATG5, ATIC, ATM, ATOH7, ATP1B1, ATP5F1A, ATP6AP2, ATP7B, ATXN2, AURKA,
AVP, AVPR1A, AVPR1B, AVPR2, BACE1, BACE2, BAG6, BAK1, BANK1, BARD1, BBC3, BCHE, BCL11A, BCL2, BCL2A1, BCL6, BCO1, BCORL1, BCR, BDKRB2, BDNF, BET1L, BGLAP, BHMT, BICC1,
BICRA, BIK, BIN1, BIRC5, BLID, BLM, BLMH, BMAL1, BMAL2, BMP15, BMP2, BMP2K, BMP4, BMP6, BMP7, BMPR2, BMX, BNC2, BNIP3, BPI, BPIFA1, BRAF, BRCA1, BRCA2, BRIP1,
BST1, BTBD2, BTBD9, BTG1, BTLA, BTNL2, BUB1B, C1GALT1, C1QA, C1QB, C1QBP, C1QC, C2, C3, C4A, C4B, C5, C6, C7, C9orf72, CA12, CA2, CA6, CA9, CACNA1A,
CACNA1B, CACNA1C, CACNA1D, CACNA1E, CACNA1G, CACNA1S, CACNA2D2, CACNA2D3, CACNG2, CADM1, CALCA, CALCR, CALHM1, CALM1, CAMK2A, CAPN10, CAPN5, CARD10, CARD8, CARD9, CASC15, CASC16, CASP1, CASP10, CASP14,
CASP3, CASP5, CASP7, CASP8, CASP9, CASQ1, CASR, CAT, CAV1, CAV2, CBLN2, CBR1, CBR3, CBS, CCK, CCKAR, CCKBR, CCL1, CCL11, CCL17, CCL2, CCL26, CCL3, CCL5, CCM2,
CCN2, CCNB1, CCND1, CCND2, CCNE1, CCR2, CCR3, CCR5, CCR6, CD14, CD177, CD1A, CD1D, CD1E, CD207, CD209, CD226, CD24, CD244, CD247, CD27, CD274, CD276, CD28, CD320,
CD33, CD36, CD38, CD3G, CD4, CD40, CD40LG, CD44, CD46, CD47, CD48, CD55, CD58, CD6, CD69, CD70, CD72, CD74, CD80, CD83, CD86, CDA, CDC25A, CDH1, CDH13,
CDK1, CDK2, CDK5, CDK5R1, CDK6, CDK7, CDKAL1, CDKN1A, CDKN1B, CDKN2A, CDKN2B, CDT1, CEACAM1, CEBPA, CEP164, CES2, CETP, CFB, CFH, CFTR, CGB5, CHAT, CHDH, CHEK2, CHFR,
CHGB, CHI3L1, CHIA, CHIT1, CHKB, CHL1, CHML, CHMP4C, CHRFAM7A, CHRM1, CHRM2, CHRM3, CHRNA2, CHRNA3, CHRNA4, CHRNA5, CHRNA6, CHRNA7, CHRNA9, CHRNB1, CHRNB2, CHRNB3, CHRNB4, CIDEA, CIITA,
CISH, CIT, CKAP4, CKB, CKM, CLCA1, CLCN1, CLCN2, CLCN7, CLDN1, CLDN14, CLEC16A, CLEC4A, CLEC4M, CLEC7A, CLOCK, CLPS, CLPTM1L, CLU, CMA1, CMC2, CMPK1, CMYA5, CNDP1, CNDP2,
CNR1, CNR2, CNSN, CNTFR, CNTN2, CNTNAP2, CNTNAP4, CNTROB, COL11A1, COL14A1, COL15A1, COL18A1, COL1A1, COL1A2, COL22A1, COL2A1, COL4A3, COL4A4, COL5A1, COL6A5, COL8A2, COL9A2, COL9A3, COLEC12, COMMD1,
COMT, CPB2, CPOX, CPT1B, CR1, CREB1, CREBBP, CREM, CRH, CRHBP, CRHR1, CRHR2, CRISP2, CRISPLD2, CRP, CRY1, CSF1, CSF2, CSF3R, CSH1, CSMD3, CST3, CTDSP1, CTLA4, CTNNA3,
CTNNB1, CTNND2, CTRC, CTSB, CTSD, CTSS, CTSZ, CUBN, CUL5, CUX1, CX3CL1, CX3CR1, CXCL10, CXCL12, CXCL5, CXCL8, CXCL9, CXCR1, CXCR2, CXCR3, CXCR4, CXCR5, CYBA, CYBB, CYBRD1,
CYP11A1, CYP11B1, CYP11B2, CYP17A1, CYP19A1, CYP1A1, CYP1A2, CYP1B1, CYP24A1, CYP26B1, CYP27A1, CYP27B1, CYP2A13, CYP2A6, CYP2B6, CYP2C19, CYP2C8, CYP2C9, CYP2D6, CYP2E1, CYP2J2, CYP2R1, CYP2S1, CYP2W1, CYP3A4,
CYP3A5, CYP3A7, CYP46A1, CYP4A11, CYP4F2, CYP7A1, CYSLTR1, CYSLTR2, DAD1, DAO, DAOA, DAOA-AS1, DAZ1, DAZL, DBH, DCAF13, DCANP1, DCDC2, DCK, DDAH1, DDAH2, DDC, DDR1, DDX39B, DDX5,
DEFA1, DEFA3, DEFB1, DEFB103A, DEFB103B, DEFB4A, DEPDC5, DGCR8, DGKH, DHCR7, DHFR, DIO1, DIO2, DIO3, DIPK1A, DIRAS2, DISC1, DKK1, DLG3, DLG4, DLG5, DLX1, DLX2, DLX6, DMBT1,
DNAAF4, DNAH5, DNASE1, DNASE1L3, DNMT1, DNMT3A, DNMT3B, DNMT3L, DPP10, DPP4, DPYD, DPYSL2, DRD1, DRD2, DRD3, DRD4, DRD5, DROSHA, DSCAM, DTNBP1, DUOX2, DUOXA2, DUSP1, EBF1, ECE1,
EDN1, EDNRA, EDNRB, EFHC1, EFNB2, EGF, EGFR, EGLN1, EGR1, EGR3, EHMT2, EIF1AY, EIF2AK2, EIF4A2, ELAC2, ELANE, ELAVL1, ELN, ELOVL4, ELP1, EMILIN1, EN1, ENAH, ENG, ENPP1,
ENPP4, EP300, EPHB1, EPHB4, EPHX1, EPHX2, EPO, EPX, ERAP1, ERAP2, ERBB2, ERBB3, ERBB4, ERCC1, ERCC2, ERCC4, ERCC5, ERCC6, ERVK-6, ESR1, ESR2, ESRRG, ETS1, EVI5, EXO1,
EZH2, EZR, F10, F11, F11R, F12, F13A1, F13B, F2, F2R, F2RL3, F3, F5, F7, F8, F9, FAAH, FABP2, FABP3, FABP4, FADS1, FADS2, FAM167A, FANCC, FANCD2,
FANCG, FAS, FASLG, FASN, FBLN5, FBN1, FBN3, FCAMR, FCER1A, FCGR2A, FCGR2B, FCGR2C, FCGR3A, FCGR3B, FCGRT, FCN1, FCN2, FCRL3, FCRL4, FCRLB, FDPS, FEN1, FFAR3, FGA, FGB,
FGF10, FGF12, FGF14, FGF2, FGF20, FGF21, FGF4, FGF5, FGFR1, FGFR2, FGFR3, FGFR4, FGG, FHIT, FKBP5, FKBP6, FLNB, FLT1, FLT3, FLT4, FMO1, FMO2, FMO3, FN1, FOLH1,
FOLR1, FOLR2, FOLR3, FOXC2, FOXE1, FOXJ1, FOXO3, FOXP3, FPGS, FPR1, FRK, FRZB, FSHB, FSHR, FTO, FUS, FUT1, FUT2, FUT3, FXN, FYB1, FYN, FZD1, FZD3, FZD4,
G6PC2, G6PD, GAA, GAB2, GABBR1, GABPA, GABRA1, GABRA2, GABRA4, GABRA6, GABRB2, GABRB3, GABRE, GABRG1, GABRG2, GABRG3, GABRQ, GABRR1, GABRR2, GABRR3, GAD1, GAD2, GAL, GALNS, GALNT3,
GALR1, GALT, GAS6, GATA2, GATA3, GATM, GBA1, GC, GCH1, GCK, GCKR, GCLC, GCM2, GDAP1, GDF15, GDF5, GDF9, GDI1, GEMIN2, GEMIN4, GFAP, GFI1, GFPT1, GFPT2, GGCX,
GH1, GHR, GHRL, GHSR, GIMAP5, GIP, GJA1, GJA4, GJA5, GJA8, GJB2, GLA, GLB1, GLCCI1, GLIS3, GLO1, GLYAT, GMNN, GNAL, GNAS, GNAT2, GNB1, GNB3, GNL3, GNMT,
GNRHR, GOLM1, GOSR2, GP1BA, GP6, GP9, GPC5, GPER1, GPR161, GPR42, GPR50, GPRC6A, GPX1, GPX4, GREB1, GREM1, GRHL2, GRIA1, GRIA2, GRIA4, GRIK1, GRIK2, GRIK3, GRIN1, GRIN2A,
GRIN2B, GRIP1, GRK4, GRK5, GRM1, GRM3, GRM8, GRN, GSDMA, GSDMB, GSK3B, GSR, GSTA1, GSTA2, GSTA4, GSTA5, GSTK1, GSTM1, GSTM3, GSTM4, GSTO1, GSTO2, GSTP1, GSTT1, GSTT2,
GSTZ1, GYPC, H1-7, H19, H2AX, H6PD, HABP2, HAMP, HAS2, HAVCR1, HAVCR2, HBA1, HBB, HBEGF, HBFQTL4, HBG1, HBG2, HBP1, HBS1L, HCRTR2, HDAC2, HDAC3, HDAC4, HECTD2, HELZ2,
HEMK2, HERC1, HERC2, HESX1, HFE, HGF, HHEX, HHIP, HIF1A, HIPK2, HIVEP3, HK1, HLA-A, HLA-B, HLA-C, HLA-DOA, HLA-DPA1, HLA-DPB1, HLA-DQA1, HLA-DQB1, HLA-DRB1, HLA-E, HLA-F, HLA-G, HLX,
HMCN1, HMGA2, HMGB1, HMGB2, HMGCR, HMOX1, HMOX2, HNF1A, HNF4A, HNF4G, HNMT, HOMER1, HORMAD1, HORMAD2, HOXA@, HOXB3, HOXD3, HOXD4, HOXD@, HP, HPDL, HPGDS, HPN, HPSE, HRAS,
HRG, HRH1, HRH4, HS6ST3, HSD11B1, HSD11B2, HSD17B1, HSD17B2, HSD17B4, HSD17B6, HSD3B1, HSD3B2, HSP90AA1, HSP90AB1, HSPA1A, HSPA1B, HSPA1L, HSPA2, HSPA4, HSPA5, HSPA8, HSPB1, HSPB7, HSPD1, HSPG2,
HTR1A, HTR1B, HTR1D, HTR2A, HTR2B, HTR2C, HTR3A, HTR3B, HTR3C, HTR4, HTR5A, HTRA1, HTT, HUS1, HYAL3, IBD5, IBSP, ICA1, ICAM1, ICAM3, ICOS, IDDM17, IDDM8, IDE, IDO1,
IDO2, IDUA, IFIH1, IFITM2, IFNAR1, IFNAR2, IFNB1, IFNG, IFNGR1, IFNGR2, IFNK, IFNL1, IFNL2, IFNL3, IFNL4, IFRD1, IGES, IGF1, IGF1R, IGF2, IGF2BP2, IGF2R, IGFALS, IGFBP1, IGFBP2,
IGFBP3, IGFBP5, IGHE, IGHG1, IGKC, IGSF6, IKBKE, IKZF1, IL10, IL10RA, IL10RB, IL12A, IL12B, IL12RB1, IL12RB2, IL13, IL13RA1, IL13RA2, IL15, IL16, IL17A, IL17F, IL17RA, IL17RC, IL18,
IL18R1, IL18RAP, IL19, IL1A, IL1B, IL1R1, IL1R2, IL1RAP, IL1RAPL2, IL1RN, IL2, IL20, IL20RA, IL20RB, IL21, IL21R, IL22, IL22RA2, IL23R, IL24, IL26, IL27, IL2RA, IL2RB, IL3,
IL31, IL33, IL33R, IL36R, IL36RN, IL4, IL4R, IL5, IL5RA, IL6, IL6R, IL6ST, IL7R, IL9, IL9R, IMPA1, IMPA2, IMPDH1, IMPDH2, INHA, INHBB, INHBC, INPPL1, INS, INSIG1,
INSIG2, INSR, IP6K2, IQGAP1, IRAK1, IRAK3, IRAK4, IREB2, IRF1, IRF3, IRF4, IRF5, IRF6, IRF7, IRF8, IRGM, IRS1, IRS2, IRS4, ISL1, ITGA2, ITGA2B, ITGAM, ITGB1, ITGB2,
ITGB3, ITPA, ITPKC, IZUMO1, JAK1, JAK2, JAK3, JAZF1, JMY, JPH3, KCNA5, KCNE1, KCNH2, KCNJ1, KCNJ11, KCNJ3, KCNJ5, KCNJ6, KCNK18, KCNK3, KCNMB1, KCNN3, KCNN4, KCNQ1, KCNQ2,
KCNQ4, KDM5A, KDR, KHK, KIAA0319, KIF11, KIF1B, KIF3A, KIFC1, KIR2DL2, KIR2DS2, KIR2DS5, KIR3DL1, KISS1, KIT, KITLG, KL, KLF11, KLF13, KLF5, KLF6, KLK1, KLK10, KLK12, KLK2,
KLK3, KLRK1, KMO, KMT2A, KMT5A, KNG1, KRAS, KREMEN1, KRT1, KRT74, KRTAP1-1, KRTAP1-3, L2HGDH, LAMA5, LAMC1, LAMTOR2, LAMTOR3, LAPTM4B, LARS2, LBP, LCK, LCP1, LCT, LDLR, LEP,
LEPQTL1, LEPR, LGALS2, LGALS3, LGI1, LGI4, LHB, LHCGR, LHX4, LIFR, LIG1, LIG4, LILRB2, LILRB4, LINGO1, LIPA, LIPC, LIPE, LMNA, LMO1, LMX1A, LMX1B, LNPEP, LOX, LOXL1,
LPA, LPAL2, LPIN1, LPL, LPP, LRP1, LRP2, LRP5, LRP6, LRP8, LRPAP1, LRRC4, LRRK2, LRRTM3, LRWD1, LSAMP, LTA, LTA4H, LTB, LTB4R, LTB4R2, LTBP1, LTBR, LTC4S, LTF,
LUM, LY96, MACC1, MACROD2, MADCAM1, MAMLD1, MAOA, MAOB, MAP2K4, MAP2K5, MAP3K1, MAP4K4, MAPK1, MAPK14, MAPKAPK2, MAPT, MARCO, MARK4, MASP1, MASP2, MAVS, MBD1, MBD2, MBD4, MBL2,
MBP, MC1R, MC2R, MC3R, MC4R, MCF2L2, MCHR1, MCL1, MCPH1, MDGA2, MDM2, MDM4, MECP2, MED15, MED4, MEFV, MEIS1, MEP1A, MERTK, MET, METTL4, MGLL, MGMT, MGP, MGST1,
MICA, MICB, MIF, MIR100HG, MIR125A, MIR146A, MIR149, MIR196A1, MIR196A2, MIR219A1, MIR26A1, MIR26B, MIR27A, MIR30E, MIR325, MIR34A, MIR34B, MIR34C, MIR499A, MIR502, MIR570, MIR938, MLH1, MLH3, MLXIPL,
MME, MMP1, MMP10, MMP12, MMP13, MMP14, MMP16, MMP2, MMP20, MMP3, MMP7, MMP8, MMP9, MMS19, MOG, MOV10L1, MPDZ, MPG, MPO, MRC1, MRE11, MRPL4, MS4A2, MS4A4A, MSH2,
MSH3, MSH5, MSLN, MSMB, MSR1, MSTN, MSX1, MSX2, MT-ATP6, MT-ATP8, MT-CYB, MT-ND1, MT1A, MT2A, MTAP, MTARC1, MTARC2, MTHFD1, MTHFR, MTMR9, MTNR1A, MTNR1B, MTOR, MTR, MTRR,
MTTP, MUC1, MUC16, MUC2, MUC3A, MUC4, MUC5AC, MUC5B, MUC6, MUCL3, MUTYH, MX1, MYB, MYBBP1A, MYCL, MYD88, MYH7, MYH9, MYO7B, MYO9B, MYOC, MZF1, NADSYN1, NAGS, NAMPT,
NANOS1, NAT1, NAT2, NBN, NCAM1, NCF1, NCF2, NCF4, NCOA3, NCR3, NDP, NDST3, NDUFV2, NEDD4, NEFL, NEFM, NEIL1, NEIL2, NEIL3, NEK2, NELL1, NEUROD2, NEWENTRY, NFATC4, NFE2L2,
NFKB1, NFKB2, NFKBIA, NFKBIL1, NFKBIZ, NGB, NGDN, NGFR, NHLH2, NIN, NINJ2, NKX2-3, NLGN1, NLGN4Y, NLK, NLRC4, NLRP1, NLRP2, NLRP3, NME1, NNAT, NOC3L, NOD1, NOD2, NOS1,
NOS1AP, NOS2, NOS3, NOTCH3, NOTCH4, NPAS2, NPC1, NPC1L1, NPHS1, NPHS2, NPPA, NPPB, NPR1, NPR3, NPSR1, NPY, NPY2R, NPY5R, NQO1, NQO2, NR0B1, NR0B2, NR1D1, NR1H2, NR1H3,
NR1I2, NR1I3, NR2E1, NR2E3, NR3C1, NR3C2, NR4A2, NR5A1, NR5A2, NRF1, NRG1, NRG3, NRN1, NRP1, NRP2, NRXN3, NT5C2, NTF3, NTNG1, NTRK2, NTS, NTSR1, NUCB2, NUDT1, OAS1,
OAS2, OAS3, OBSCN, OCA2, OGG1, OLFM2, OLIG2, OLR1, OMG, OPA1, OPN3, OPRD1, OPRK1, OPRL1, OPRM1, OPTN, ORAI1, ORM1, ORMDL3, OSBPL10, OSMR, OTC, OTOS, OTX2, OXT,
OXTR, P2RX4, P2RX7, P2RY1, P2RY11, P2RY12, PACRG, PACS1, PADI4, PAH, PALB2, PALLD, PAPPA, PARD3B, PARK10, PARK16, PARK7, PARP1, PARVB, PARVG, PAX3, PAX6, PAX9, PBX1, PBX3,
PCA3, PCDH11X, PCDH15, PCDH8, PCGEM1, PCK1, PCLO, PCMT1, PCSK1, PCSK2, PCSK9, PDCD1, PDCD1LG2, PDCD6, PDE4D, PDE8B, PDGFC, PDGFRA, PDGFRB, PDK4, PDLIM1, PDLIM5, PDSS2, PDYN, PECAM1,
PEMT, PENK, PEPD, PER2, PER3, PEX1, PEX7, PFKP, PGF, PGR, PHF11, PHLDB1, PHOX2A, PHOX2B, PI3, PICALM, PICK1, PIK3CA, PIK3CB, PIK3CD, PIK3R1, PIN1, PINK1, PIP4K2A, PITRM1,
PITX2, PITX3, PKLR, PKP3, PLA1A, PLA2G15, PLA2G2A, PLA2G3, PLA2G4A, PLA2G7, PLA2R1, PLAGL1, PLAT, PLAU, PLAUR, PLCE1, PLCG2, PLCH2, PLD2, PLEKHA6, PLIN1, PLOD1, PLP1, PLPP3, PLS3,
PLTP, PLXNA2, PMAIP1, PMCH, PMS2, PNMT, PNP, PNPLA2, PNPLA3, PNPO, POLB, POLG, POLH, POLI, POLN, POLR1G, POMC, POMP, PON1, PON2, PON3, POR, POSTN, POT1, POU2F1,
POU5F1, PPA2, PPARA, PPARD, PPARG, PPARGC1A, PPARGC1B, PPP1R13L, PPP1R1B, PPP1R3B, PPP2CA, PPP2R2B, PPP3CA, PPP3R1, PPP3R2, PPP6C, PRDM1, PRDM16, PRDM2, PRDX3, PRF1, PRKAG2, PRKCA, PRKCB, PRKCE,
PRKCH, PRKCZ, PRKDC, PRKG1, PRKN, PRL, PRLHR, PRLR, PRM1, PRM2, PRNP, PROC, PROCR, PRODH, PROS1, PROZ, PRPH2, PRRC2A, PRSS1, PRSS16, PSCA, PSEN1, PSEN2, PSIP1, PSMA4,
PSMA6, PSMB8, PSMB9, PSMD9, PSORS1C1, PSORS1C2, PTCH1, PTEN, PTGDR, PTGER2, PTGER3, PTGER4, PTGES, PTGES2, PTGIR, PTGS1, PTGS2, PTH, PTH1R, PTK2, PTPN1, PTPN11, PTPN13, PTPN2, PTPN22,
PTPRD, PTPRG, PTPRJ, PXN, RAB37, RAD23B, RAD50, RAD51, RAD51B, RAD51C, RAD51D, RAD52, RAD54B, RAPGEF1, RARA, RARB, RASGRF1, RASSF1, RB1, RBBP8, RBFOX1, RBM5, RBP4, RDX, REC8,
RECK, RECQL4, RECQL5, REEP5, REEP6, REG1A, REL, RELN, REN, REST, RET, RETN, RFC1, RGS1, RGS17, RGS2, RGS4, RGS5, RGS7, RHAG, RHD, RHOBTB2, RIGI, RIPK1, RIPK2,
RMST, RNASE3, RNASE8, RNASEL, RNASET2, RNF213, RNF31, RNLS, ROCK1, ROCK2, ROPN1L, ROR2, RORA, RORC, ROS1, RPGRIP1L, RPL5, RPS19, RPS6KA6, RPSA, RPTOR, RRM1, RRM2B, RTEL1, RTN4,
RTN4R, RUNX1, RUNX2, RUNX3, RXRA, RXRG, RYBP, RYK, RYR3, S100A10, S100A7, S100A8, S100B, SAA1, SAMHD1, SAMM50, SAXO1, SCAP, SCARB1, SCEL, SCGB1A1, SCGB3A2, SCN1A, SCN1B, SCN2A,
SCN2B, SCN3A, SCN5A, SCN9A, SCNN1A, SCNN1G, SCRIB, SDC1, SDC3, SDC4, SDHB, SDHD, SELE, SELENOK, SELENOP, SELENOS, SELL, SELP, SELPLG, SEMA3B, SEMA3F, SEMA7A, SEPTIN12, SERBP1, SERPINA1,
SERPINA4, SERPINA6, SERPINC1, SERPINE1, SERPINE2, SERPINF1, SERPING1, SFRP1, SFRP2, SFRP4, SFTPA1, SFTPA2, SFTPB, SFTPC, SFTPD, SGIP1, SGK1, SH2B1, SH2B3, SHBG, SHC1, SHH, SHMT1, SIGIRR, SIPA1,
SIRPA, SIRT1, SIRT2, SKAP1, SLAMF1, SLC10A1, SLC10A2, SLC11A1, SLC12A1, SLC14A1, SLC14A2, SLC15A1, SLC15A2, SLC17A1, SLC18A1, SLC18A2, SLC19A1, SLC19A2, SLC1A1, SLC1A2, SLC1A5, SLC22A1, SLC22A12, SLC22A2, SLC22A3,
SLC22A4, SLC22A5, SLC22A6, SLC22A7, SLC22A8, SLC23A1, SLC23A2, SLC25A12, SLC25A4, SLC26A2, SLC26A3, SLC26A4, SLC26A9, SLC28A2, SLC28A3, SLC29A1, SLC29A3, SLC2A1, SLC2A2, SLC2A5, SLC2A9, SLC30A2, SLC30A8, SLC39A14, SLC39A8,
SLC40A1, SLC45A2, SLC46A2, SLC47A1, SLC4A1, SLC4A2, SLC6A12, SLC6A2, SLC6A3, SLC6A4, SLC7A5, SLC8A1, SLC9A3, SLCO1A2, SLCO1B1, SLCO1B3, SLCO1C1, SLCO2B1, SLCO4C1, SMAD2, SMAD6, SMAD7, SMAP2, SMARCB1, SMOC2,
SMPD2, SMUG1, SNAP25, SNCA, SNHG32, SOAT1, SOCS1, SOCS2, SOCS3, SOD1, SOD2, SOD3, SORCS1, SORL1, SOST, SOSTDC1, SOX2, SOX3, SP110, SPCS1, SPIB, SPINK1, SPINK5, SPP1, SPP2,
SQSTM1, SRD5A1, SRD5A2, SREBF1, SREBF2, SRXN1, SRY, SSTR2, SSTR5, ST2, ST8SIA1, STAT1, STAT3, STAT4, STAT5A, STAT5B, STAT6, STEAP4, STH, STIL, STING1, STK39, STMN2, STRN3, STS,
STX1A, STXBP5L, SUFU, SULT1A1, SULT1A2, SULT1A3, SULT2A1, SULT4A1, SUMO4, SYCP3, SYNJ2, SYP, SYT1, TAC1, TACR1, TACR2, TACR3, TAF1, TAF7L, TAL1, TALDO1, TANK, TAP1, TAP2, TAPBP,
TARDBP, TAS1R1, TAS2R14, TAS2R16, TAS2R38, TBL1Y, TBP, TBX1, TBX21, TBX3, TBX5, TBX6, TBXA2R, TBXAS1, TCEAL7, TCF4, TCF7L2, TCL1A, TCN1, TCN2, TDG, TDO2, TDRP, TEF, TEK,
TERC, TERT, TET2, TEX15, TF, TFAM, TFAP2B, TFF2, TFF3, TFPI, TFPI2, TFR2, TFRC, TG, TGFA, TGFB1, TGFB3, TGFBI, TGFBR1, TGFBR2, TGFBR3, TGM5, TH, THBD, THBS1,
THBS2, THBS4, THRA, TIMD4, TIMP1, TIMP2, TIMP3, TIMP4, TIRAP, TJP1, TLR1, TLR2, TLR3, TLR4, TLR5, TLR6, TLR7, TLR8, TLR9, TMEM106B, TMEM18, TMEM205, TMEM47, TMPRSS11A, TMPRSS6,
TNF, TNFAIP3, TNFRSF10A, TNFRSF10B, TNFRSF11A, TNFRSF11B, TNFRSF13B, TNFRSF14, TNFRSF17, TNFRSF18, TNFRSF1A, TNFRSF1B, TNFRSF4, TNFRSF6B, TNFSF10, TNFSF11, TNFSF13, TNFSF13B, TNFSF15, TNFSF4, TNFSF8, TNIP1, TNMD, TNNI3, TNNT2,
TNRC6B, TNXB, TOMM40, TONSL, TOR1A, TOX3, TP53, TP53BP1, TP63, TP73, TPH1, TPH2, TPI1, TPMT, TPO, TPST1, TRA, TRAF1, TRAF3, TRBV18, TRBV20-1, TREM1, TREX1, TREX2, TRIB1,
TRIM22, TRIM26, TRIM5, TRMT2A, TRPC1, TRPM6, TRPV1, TRPV4, TRPV5, TSC1, TSHR, TSLP, TSPY1, TSSK4, TTPA, TUBB2A, TULP1, TWNK, TXN, TXNDC5, TXNRD2, TYK2, TYMS, TYR, UBE2B,
UBE2I, UCHL1, UCP1, UCP2, UCP3, UGCG, UGT1A, UGT1A1, UGT1A10, UGT1A3, UGT1A4, UGT1A6, UGT1A7, UGT1A8, UGT1A9, UGT2A1, UGT2B10, UGT2B15, UGT2B17, UGT2B7, UGT8, UMODL1, UNC13D, UNG, USF1,
USH2A, USP26, USP7, UTS2, UTS2B, UTS2R, UVRAG, VAX1, VCAM1, VCAN, VCL, VCP, VDR, VEGFA, VEGFC, VHL, VKORC1, VNN1, VSNL1, VSX1, VTCN1, VWA2, VWF, WFS1, WNK1,
WNK4, WNT10B, WNT16, WNT3, WRN, WWOX, XAF1, XBP1, XDH, XIAP, XPA, XPC, XPNPEP2, XRCC1, XRCC2, XRCC3, XRCC4, XRCC5, XRCC6, XYLT1, YBX2, YWHAB, YWHAE, YWHAZ, ZAP70,
ZBTB12, ZBTB40, ZDHHC8, ZEB2, ZFP36, ZFP36L1, ZFP36L2, ZG16B, ZNF577, ZNF711, ZPLD1

Gene set: polymorphisms
